# Noonan syndrome with multiple lentigines 2

Organism: Caenorhabditis elegans
Source: Alliance of Genome Resources disease annotations
Evidence codes: IEA electronic annotation

A Noonan syndrome with multiple lentigines that has material basis in heterozygous mutation in the RAF1 gene on chromosome 3p25.

Associated genes (1):
- lin-45 (Raf homolog serine/threonine-protein kinase): implicated via orthology, IEA based on RAF1 (Hsa)

Identifier: DOID:0080549
Synonyms: LEOPARD syndrome 2; LPRD2
Parent terms: is a Noonan syndrome with multiple lentigines
